microRNA set: MRS2
Species: Homo sapiens
Database: miEAA, NPInter mature

microRNAs (26):
hsa-miR-3143, hsa-miR-2115-3p, hsa-miR-92a-1-5p, hsa-miR-3137, hsa-miR-744-3p, hsa-miR-1184, hsa-miR-4307, hsa-miR-155-3p, hsa-miR-486-3p, hsa-miR-27a-3p, hsa-miR-374b-3p, hsa-miR-135b-3p, hsa-miR-1293, hsa-miR-1301-3p, hsa-miR-4260, hsa-miR-27b-3p, hsa-miR-1207-3p, hsa-miR-1286, hsa-miR-452-3p, hsa-miR-1909-3p, hsa-miR-642a-5p, hsa-miR-135a-5p, hsa-miR-608, hsa-miR-3168, hsa-miR-26b-3p,
hsa-miR-4277
